Organism: Homo sapiens
Source: Probes & Drugs

Targets (5):
- CTSB (cathepsin B): biochemical pActivity 8.24
- CTSF (cathepsin F): inhibitor; biochemical pActivity 7.68
- CTSK (cathepsin K): biochemical pActivity 9.18
- CTSL (cathepsin L): biochemical pActivity 7.82
- CTSS (cathepsin S): inhibitor; biochemical pActivity 9.3

Compound: PMID22686657C(R)-26
